# cellular response to hypoxia

Organism: Sus scrofa
Source: Gene Ontology annotations
Aspect: biological process
Evidence codes: IBA biological aspect of ancestor; IEA electronic annotation; IMP mutant phenotype; ISS sequence or structural similarity

Any process that results in a change in state or activity of a cell (in terms of movement, secretion, enzyme production, gene expression, etc.) as a result of a stimulus indicating lowered oxygen tension. Hypoxia, defined as a decline in O2 levels below normoxic levels of 20.8 - 20.95%, results in metabolic adaptation at both the cellular and organismal level.

Genes annotated directly (9):
- AQP1 (aquaporin 1): involved in, IEA; ISS
- EGLN1 (egl-9 family hypoxia inducible factor 1): involved in, IBA
- EGLN3 (egl-9 family hypoxia inducible factor 3): involved in, IBA
- FAM162A (family with sequence similarity 162 member A): involved in, IBA; IEA
- HIF1A (hypoxia inducible factor 1 subunit alpha): involved in, IBA; IEA
- HIF3A (hypoxia inducible factor 3 subunit alpha): involved in, IBA
- NGB (neuroglobin): involved in, ISS; IEA
- PRL (prolactin): involved in, IMP (occurs in granulosa cell) PMID:24530842
- VEGFA (vascular endothelial growth factor A): involved in, ISS

Genes annotated directly: involved in, IEA (34):
- ADAM8 (ADAM metallopeptidase domain 8)
- ANGPT4 (angiopoietin 4)
- BAD (BCL2 associated agonist of cell death)
- BBC3 (BCL2 binding component 3)
- BNIP3 (BCL2 interacting protein 3)
- CPEB2 (cytoplasmic polyadenylation element binding protein 2)
- EPAS1 (endothelial PAS domain protein 1)
- FABP1 (fatty acid binding protein 1)
- FMN2 (formin 2)
- GATA6 (GATA binding protein 6)
- HP1BP3 (heterochromatin protein 1 binding protein 3)
- MDM2 (MDM2 proto-oncogene)
- MTOR (mechanistic target of rapamycin kinase)
- MYC (MYC proto-oncogene, bHLH transcription factor)
- NDRG1 (N-myc downstream regulated 1)
- NFE2L2 (NFE2 like bZIP transcription factor 2)
- NKX3-1 (NK3 homeobox 1)
- NOP53 (NOP53 ribosome biogenesis factor)
- NOTCH1 (notch receptor 1)
- OPRD1 (opioid receptor delta 1)
- P4HB (prolyl 4-hydroxylase subunit beta)
- PGK1 (phosphoglycerate kinase 1)
- PINK1 (PTEN induced kinase 1)
- PTGIS (prostaglandin I2 synthase)
- PTGS2 (prostaglandin-endoperoxide synthase 2)
- RGCC (regulator of cell cycle)
- SFRP1 (secreted frizzled related protein 1)
- SIRT2 (sirtuin 2)
- SLC8A3 (solute carrier family 8 member A3)
- TERT (telomerase reverse transcriptase)
- TGFB1 (transforming growth factor beta 1)
- TIGAR (TP53 induced glycolysis regulatory phosphatase)
- TWIST1 (twist family bHLH transcription factor 1)
- UBQLN1 (ubiquilin 1)

Further genes annotated to more specific terms (2):
PDK3 ATF2

Identifier: GO:0071456
Synonyms: cellular response to hypoxic stress; cellular response to lowered oxygen tension
Parent terms: is a response to hypoxia; is a cellular response to stress; is a cellular response to decreased oxygen levels
Child terms with annotated genes: hypoxia-inducible factor-1alpha signaling pathway (1); intrinsic apoptotic signaling pathway in response to hypoxia (2)
